Camelus dromedarius: curated Gene Ontology annotations
Source: UniProt-GOA
Evidence codes: IDA direct assay; ISS sequence or structural similarity

ATP hydrolysis activity (molecular function, GO:0016887)
- ACTB (Actin, cytoplasmic 1): enables, ISS

aspartic-type endopeptidase activity (molecular function, GO:0004190)
- CYM (Chymosin): enables, IDA PMID:16488399; enables, IDA PMID:23633601; enables, IDA PMID:25726113

copper ion binding (molecular function, GO:0005507)
- PRNP (Major prion protein): enables, ISS
- SOD1 (Superoxide dismutase [Cu-Zn]): enables, ISS

heparan sulfate proteoglycan binding (molecular function, GO:0043395)
- APOE (Apolipoprotein E): enables, ISS

heparin binding (molecular function, GO:0008201)
- APOE: enables, ISS

hormone activity (molecular function, GO:0005179)
- BGLAP (Osteocalcin): enables, ISS

identical protein binding (molecular function, GO:0042802)
- APOE: enables, ISS

low-density lipoprotein particle receptor binding (molecular function, GO:0050750)
- APOE: enables, ISS

peptidoglycan binding (molecular function, GO:0042834)
- PGLYRP1 (Peptidoglycan recognition protein 1): enables, ISS

protein homodimerization activity (molecular function, GO:0042803)
- SOD1: enables, ISS

structural constituent of bone (molecular function, GO:0008147)
- BGLAP: enables, ISS

superoxide dismutase activity (molecular function, GO:0004784)
- SOD1: enables, ISS

zinc ion binding (molecular function, GO:0008270)
- SOD1: enables, ISS

Golgi apparatus (cellular component, GO:0005794)
- PRNP: located in, ISS

actin cytoskeleton (cellular component, GO:0015629)
- ACTB: located in, ISS

chromosome (cellular component, GO:0005694)
- CFDP1 (Heterochromatin-stabilizing protein CFDP1): located in, ISS

cytoplasm (cellular component, GO:0005737)
- BGLAP: located in, ISS
- CRYAA (Alpha-crystallin A chain): located in, ISS
- SOD1: located in, ISS

cytoskeleton (cellular component, GO:0005856)
- ACTB: located in, ISS

dense body (cellular component, GO:0097433)
- ACTB: located in, ISS

endosome membrane (cellular component, GO:0010008)
- FCGRT (IgG receptor FcRn large subunit p51): located in, ISS

extracellular exosome (cellular component, GO:0070062)
- APOE: located in, ISS

extracellular matrix (cellular component, GO:0031012)
- APOE: located in, ISS

extracellular region (cellular component, GO:0005576)
- BGLAP: located in, ISS
- GLYCAM1 (Glycosylation-dependent cell adhesion molecule 1): located in, IDA PMID:10531593
- APOC2 (Apolipoprotein C-II): located in, ISS
- APOE: located in, ISS

extracellular vesicle (cellular component, GO:1903561)
- APOE: located in, ISS

focal adhesion (cellular component, GO:0005925)
- ACTB: located in, ISS

high-density lipoprotein particle (cellular component, GO:0034364)
- APOE: part of, ISS

intermediate-density lipoprotein particle (cellular component, GO:0034363)
- APOE: part of, ISS

low-density lipoprotein particle (cellular component, GO:0034362)
- APOE: part of, ISS

membrane raft (cellular component, GO:0045121)
- PRNP: colocalizes with, ISS

mitochondrial inner membrane (cellular component, GO:0005743)
- MT-CYB (Cytochrome b): located in, ISS

multivesicular body, internal vesicle (cellular component, GO:0097487)
- APOE: located in, ISS

nucleus (cellular component, GO:0005634)
- CRYAA: located in, ISS
- CFDP1: located in, ISS
- SOD1: located in, ISS
- ACTB: located in, ISS

plasma membrane (cellular component, GO:0005886)
- FCGRT: located in, ISS
- PRNP: located in, ISS
- ACTB: located in, ISS

protein-containing complex (cellular component, GO:0032991)
- ACTB: part of, ISS

specific granule (cellular component, GO:0042581)
- LTF (Lactotransferrin): located in, ISS (part of neutrophil)

very-low-density lipoprotein particle (cellular component, GO:0034361)
- APOE: part of, ISS

antibacterial humoral response (biological process, GO:0019731)
- LTF: involved in, ISS

antifungal humoral response (biological process, GO:0019732)
- LTF: involved in, ISS in interaction with taxon 5476

bone morphogenesis (biological process, GO:0060349)
- LTF: involved in, ISS

brain development (biological process, GO:0007420)
- BGLAP: involved in, ISS

cellular response to insulin stimulus (biological process, GO:0032869)
- BGLAP: involved in, ISS

cholesterol efflux (biological process, GO:0033344)
- APOE: involved in, ISS

chylomicron remnant clearance (biological process, GO:0034382)
- APOE: involved in, ISS

cognition (biological process, GO:0050890)
- BGLAP: involved in, ISS

glucose homeostasis (biological process, GO:0042593)
- BGLAP: involved in, ISS

high-density lipoprotein particle assembly (biological process, GO:0034380)
- APOE: involved in, ISS

innate immune response in mucosa (biological process, GO:0002227)
- LTF: involved in, ISS

intermediate-density lipoprotein particle clearance (biological process, GO:0071831)
- APOE: involved in, ISS

learning or memory (biological process, GO:0007611)
- BGLAP: involved in, ISS

lipoprotein biosynthetic process (biological process, GO:0042158)
- APOE: involved in, ISS

melanosome organization (biological process, GO:0032438)
- APOE: involved in, ISS

necroptotic signaling pathway (biological process, GO:0097527)
- D7REL0 (Tumor necrosis factor): involved in, ISS

negative regulation of amyloid fibril formation (biological process, GO:1905907)
- APOE: involved in, ISS

negative regulation of apoptotic process (biological process, GO:0043066)
- LTF: involved in, ISS (occurs in osteoblast)

negative regulation of bone development (biological process, GO:1903011)
- BGLAP: involved in, ISS

negative regulation of cytokine production (biological process, GO:0001818)
- PGLYRP1: involved in, IDA PMID:23326499

negative regulation of lipopolysaccharide-mediated signaling pathway (biological process, GO:0031665)
- LTF: involved in, ISS

negative regulation of osteoclast development (biological process, GO:2001205)
- LTF: involved in, ISS

negative regulation of single-species biofilm formation in or on host organism (biological process, GO:1900229)
- LTF: involved in, ISS

negative regulation of tumor necrosis factor (ligand) superfamily member 11 production (biological process, GO:2000308)
- LTF: involved in, ISS

positive regulation of amyloid-beta clearance (biological process, GO:1900223)
- APOE: involved in, ISS

positive regulation of bone mineralization involved in bone maturation (biological process, GO:1900159)
- LTF: involved in, ISS

positive regulation of chondrocyte proliferation (biological process, GO:1902732)
- LTF: involved in, ISS

positive regulation of neurotransmitter secretion (biological process, GO:0001956)
- BGLAP: involved in, ISS

positive regulation of osteoblast differentiation (biological process, GO:0045669)
- LTF: involved in, ISS

positive regulation of osteoblast proliferation (biological process, GO:0033690)
- LTF: involved in, ISS

protein catabolic process (biological process, GO:0030163)
- CYM: involved in, IDA PMID:16488399; involved in, IDA PMID:23633601; involved in, IDA PMID:25726113

regulation of cytokine production (biological process, GO:0001817)
- LTF: involved in, ISS

regulation of testosterone biosynthetic process (biological process, GO:2000224)
- BGLAP: involved in, ISS

regulation of tumor necrosis factor production (biological process, GO:0032680)
- LTF: involved in, ISS

removal of superoxide radicals (biological process, GO:0019430)
- SOD1: involved in, ISS

response to insulin (biological process, GO:0032868)
- OB (Leptin): involved in, ISS

triglyceride-rich lipoprotein particle clearance (biological process, GO:0071830)
- APOE: involved in, ISS

type B pancreatic cell proliferation (biological process, GO:0044342)
- BGLAP: involved in, ISS

very-low-density lipoprotein particle clearance (biological process, GO:0034447)
- APOE: involved in, ISS
